KLF12 (KLF transcription factor 12)
Homo sapiens, ChEA3 tissue library, colon

Content: genes co-expressed with the factor in samples of this tissue

Co-expressed genes (300):
DOCK11, ATF7IP, PIK3CA, NIPBL, SETX, BRAF, CEP85L, KMT2A, SMCHD1, MYCBP2, BOD1L1, NCOA3, MACF1, CNTRL, HERC1, NCOA1, MAP3K1, NOTCH2, INPP4A, ITSN2, MBNL1, PIKFYVE, PDE7A, CAMK4, HIPK1,
RASA2, SETD2, SESN3, HIVEP2, ELK4, WDR26, NSD3, PURA, SOS1, WDFY3, HECA, LATS1, CNOT6L, TASOR, JMJD1C, PLEKHA2, AGO4, STK4, SEPTIN6, LNPEP, DMXL1, RSF1, RORA, ZNF652, STK17B,
RESF1, EPG5, ATXN7, MAP3K2, HELZ, DENND4A, SCAF11, NIN, PCNX1, ASH1L, AC013264.1, BICRAL, WAC, FAM13B, VPS13C, RB1CC1, UBR2, WNK1, GVINP1, ATG2B, BRD10, IGF1R, CHD9, TRIP12, BRWD3,
USP34, CREBBP, ZNF318, AKAP11, BPTF, DDX17, RASGRP1, FBXO11, MTMR9, RC3H1, DYRK1A, PRKCB, PPP1R12A, USP24, DICER1, UTRN, ZBTB44, CLEC2D, ITGA4, GPRASP1, MARCHF7, MARF1, ZFC3H1, UBN2, KMT2C,
LYST, CDK14, TNRC6C, BNIP2, DMTF1, ATM, DOCK8, TGFBR1, PUM2, SNX18, TLN1, ARHGEF6, CHD6, SSH2, GSAP, KDM5A, ANKRD12, ITPKB, LPP, ANKRD13A, ZKSCAN8, TNKS2, CCSER2, STAT5B, IKZF1,
KAT6B, PAFAH1B1, RFX7, MECP2, KAT2B, HIPK3, FBXO30, NSD1, CBL, MEGF9, TXNIP, DOCK2, SATB1, FCHSD2, JMY, RICTOR, ZC3H11A, ITPR1, SOS2, RAB3GAP2, ACAP2, ETS1, ZMAT1, RNF213, EPC2,
SCAF8, IGIP, DNAJC13, RCOR3, KAT6A, RNF38, ZNF106, PTPRC, UHRF2, ZNF117, RUFY3, NR3C1, CCDC50, ERBIN, SMARCA2, CERKL, BLTP1, IL7R, ATP2B4, CYLD, TCF7, EPS15, TUT4, NCOA2, SON,
SLC12A6, BCL11B, PDS5B, HEATR5B, BBX, CELF2, SMAD4, RAB8B, VPS13D, NBPF10, NIBAN1, CCNI, PSME4, MOB1A, SYNJ1, KANSL1, FNBP1, MORC3, ZBTB18, ZNF516, SYNRG, TNRC6B, PHF10, CLASP1, MTSS1,
LRRK2, SETBP1, DENND5A, PIK3IP1, SRPK2, DPYD, TAPT1, RASA3, ATRX, SENP6, RBL2, IPCEF1, ZNF609, CRYBG3, JARID2, NBPF19, SEMA4D, KMT2E, MED13, AP1S2, TBC1D1, HECTD4, CDK17, TLE4, VPS8,
ZNF671, GOLGA8N, OGT, TRIM44, TLR6, PTPN12, ZNF33A, ZNF175, STK17A, OSBPL11, AKT3, ARID2, PPP3CB, CELF1, PRKCA, OTULIN, FYN, GSK3B, PARP8, MKLN1, VAMP4, PTPRJ, AFF4, TRAT1, SPG11,
EZH1, RASSF3, RALGAPB, NBPF14, CRTC3, AKAP13, PRRC2C, PPP1R21, CEP68, DOCK10, ZNF134, PICALM, ABCD2, ZMYM4, PIP4K2A, EVI2A, CLIP4, PCMTD1, KDM3B, ARFGEF1, RP11-632K20.7, PACS1, NCKAP1L, PRKD3, ITK,
EP300, FMR1, GPR18, DMXL2, PRDM2, ZBTB14, PLXDC2, PCF11, RAPGEF6, HIVEP1, CGGBP1, XRN1, USF3, IKZF2, PHF3, MAP3K3, SAMHD1, RALGPS2, CEP120, MYO9A, CENPUP2, PLXNC1, GIT2, AKNA, ZC3H7A
